Organism: Homo sapiens
Source: Gene Ontology annotations
Aspect: biological process
Evidence codes: IEA electronic annotation; ISS sequence or structural similarity

Genes annotated directly (3):
- ARX (aristaless related homeobox): involved in, ISS; IEA
- INSM1 (INSM transcriptional repressor 1): involved in, ISS; IEA
- RFX6 (regulatory factor X6): involved in, ISS; IEA

Further genes annotated to more specific terms (1):
PAX6

GO term: pancreatic A cell differentiation
The process in which relatively unspecialized cells acquire specialized structural and functional features of a pancreatic A cell. A pancreatic A cell is a cell in the pancreas that secretes glucagon.
Identifier: GO:0003310
Synonyms: pancreatic alpha cell differentiation
Parent terms: is a enteroendocrine cell differentiation; part of endocrine pancreas development
Child terms with annotated genes: pancreatic A cell development (1)
